# EMX1

Organism: Homo sapiens
Source: Harmonizome dataset JASPAR Predicted Human Transcription Factor Targets 2025
Set type: transcription factor
Association: target gene-transcription factor associations predicted using known transcription factor binding site motifs
Measurement: association by computational motif search

empty spiracles homeobox 1.  (NCBI Entrez Gene Database, 2016)

Genes (2500):
AKAP17A, H4C15, H3C7, CST8, MSR1, OPN1MW3, PRR23D2, OR8H2, SLC38A1, ZRANB1, GYPE, ITGA10, DLC1, PP2D1, TAAR8, TUSC3, CD163, CD200R1, GPR21, HTR3E, OR4K17, YY2, OR4C6, SLC5A12, BUB1B-PAK6,
FCRLB, OR8H3, EVI5, OR9K2, SLC13A1, POSTN, CREB5, PCDHB14, MMP12, ABCA10, OR6C6, PCDHGA9, OMD, OR8G1, PFDN4, API5, CLRN3, TMEM212, ZFAND2B, OR2L5, GMNC, OR8U1, MEF2C, TSPAN19, LRRIQ1,
FABP9, KLB, PTPRQ, DUSP28, LURAP1L, OR5T3, FABP2, SNX2, ARTN, CCDC172, ZNF620, RGS18, ZNF619, ASMT, OR52N4, PRPSAP2, OR5D16, TRIM49D2, OR2G6, CTR9, IBSP, PSMA7, NLRP4, SPMIP7, CFI,
TMPRSS11B, LRRC37A3, UBE2E3, DOT1L, COPS2, PDK4, ETFRF1, TRIP4, PCLAF, MRPL48, DDI2, SLC25A46, UBA3, KIF2B, RBM33-DT, PDE8B, RNASE9, DNM3, OR7C2, CLDN12, OR4L1, ASB4, OR5L2, ASB14, SMARCAD1,
SLCO1B3, OR4K14, ZNF117, ERV3-1, RGS1, IFNE, TAX1BP1, KIAA0408, ADH7, EIF4EBP2, SPTA1, OR4K2, CYLC2, GPRC6A, OR2M3, IQCJ, PLN, OR8J3, GPHRA, IGSF5, PRR27, CSN1S1, DEFB112, OR2L2, KLRC2,
EPYC, WFDC11, PCDHA6, AFF1, HEPACAM2, GNAO1, CRB1, OR6C3, DCAF8L2, OR4S2, ZC3HAV1, HEPH, IL5, PTHLH, OR5D18, TMEM209, RNLS, TMED7-TICAM2, VWA2, OR5AL1, PCYOX1, MARCHF2, FUT5, TM4SF20, H2BC4,
TRIM48, TMEM17, OR4Q3, SPATA7, PCDHA3, FASLG, AICDA, SUCNR1, DYDC2, ODAM, AKR1C1, OR2A25, KLRF1, TENT2, AGFG2, GPR141, FGF12, DNAI7, FAABTP, ASB11, RFPL4AL1, RFPL4A, PMF1-BGLAP, NIPSNAP3A, LIPI,
GOLGA8N, SPRYD4, ETNK1, OR10K1, ENTHD1, TRAFD1, NDEL1, CPA5, FNDC7, HECA, TRIM64, SCYL2, MIPEP, GSTA5, SULT1E1, GFRA1, CAPN7, FYCO1, OR52A1, CYP7A1, OR4N2, KLHL41, OR10AG1, OR2L13, TAS2R10,
CUBN, PITRM1, COL14A1, IGSF6, OR2L3, GLRX2, FUNDC2, ADAM20, XPOT, DSCAM, PMEL, IMMP1L, PM20D2, RRH, GLMN, SLCO1B1, OR4K5, PGC, OR13G1, CMC2, OR10G8, OR4Q2, SPDYE8, GALNTL6, LHX8,
COL28A1, CDC42SE2, CXCL8, RXFP2, PCDHB12, MLPH, MALRD1, NOX3, DCBLD1, CSNK2A2IP, TSPAN6, SPATA9, LRRC69, LRRC70, COBLL1, SOSTDC1, PSKH2, S1PR1, IL9, TFEC, PLCL2, WDR41, SCN3A, TMEM156, PM20D1,
CRYGS, HTR3B, OR5M3, STRIT1, TECTB, FIBIN, RAP1B, DTNA, NECTIN3, SLC18A1, CCDC7, KRTAP21-2, OR2T12, OR13A1, PIK3C2G, OR10G4, DEFB105A, DYNC2H1, CEPT1, TMPRSS11A, SNX24, ABCA9, CYLC1, DMAC1, SCHIP1,
ZNF784, SPATA6L, MYRFL, OR1L4, PCDHGA10, ROS1, PCDHA11, TMPRSS11F, ICE1, TRAK2, SHOC2, DGKB, ARHGEF18, EPC1, DACT1, GYPB, MOCS2, PRAMEF26, NYAP2, TLR1, TLR6, MRPS30, CTLA4, OR4C11, OR5K3,
SUPT20HL1, PXDNL, CTSV, ZNF417, OR5AS1, DTD1, RBM14-RBM4, PRDM9, TMEM39B, GNAT3, OR6F1, EBAG9, CCNB1IP1, OR5P3, SNCAIP, RIC8B, HSFY1, ZBTB33, CWC27, SCML4, TARP, IDS, BPNT1, OR5T2, SLC15A5,
ZMPSTE24, CPNE2, TRAPPC3L, WDR76, MFAP1, RRAGB, ABCB1, CCDC152, GMNN, GABRA1, KRT24, DTHD1, OR10K2, DLX1, IL15, TRPM8, GPA33, GRIA1, DUXB, GJA8, SLC9A4, NPVF, FMO4, DEFB130A, FAM240A,
SSU72L6, LRRN3, GJE1, MSRB3, CR2, CNTNAP2, CD200R1L, CRYAB, VPS72, L3MBTL1, PCDHA10, ZNF536, ELMOD1, ANKUB1, ZBBX, OCLN, CATSPERB, UBN2, SRI, PRKG2, ALG13, CEACAM21, ARHGEF26, CXXC4, MYH15,
ZNF585A, TRPC1, ACY1, PCDHGA7, HESX1, DEFB114, OR5I1, CENPF, GYS2, OR8I2, EYS, CCNG1, LEKR1, MYPN, SPRY1, DEFB119, NME9, HYAL4, EVI2B, EMB, TSLIG3B, COPS3, MAB21L2, GABRG1, OR8K1,
SUCO, CENPW, DPYD, CORT, CABLES1, OR11H7, ALG10B, OPN3, ZNF444, FAM240B, OR4M2B, OR2M2, ABCB5, RNF125, PCDHGB7, CLCA4, BCAS4, CLEC2D, DSPP, OR4P4, OR10A7, TNKS, CFHR3, PCDHB15, NUBP2,
OOSP1, OSTN, IGSF23, SMIM30, OR5T1, MANBAL, A1CF, SLC26A3, CHGA, OR1Q1, DDX60L, ZNF681, CTAGE8, LRRC19, UGT3A1, AGR3, HTR4, ANGPTL3, OR5AR1, OR10A3, KRTAP22-2, CSGALNACT2, RSPH4A, SELENOI, IL36RN,
VLDLR, NAPG, PSMC2, ELP4, KLHL15, PTPN22, POLR3B, CYSLTR1, DAPK1, APOH, PLGLB1, SLITRK6, TUBD1, ANKRD30B, LCOR, OR1A2, PPP1R9B, KLRK1, TMPRSS11E, ITFG1, LACTB2, ANO5, RADX, H2AC11, SLC35F4,
XIRP2, EBLN2, OR2T10, OR8H1, OR51F1, CD83, ADAM28, SPINT4, FAM110A, PPARG, OR4N5, OR8D1, CCR2, OR6C68, MGAT4C, OR56B2, OR52J3, FKTN, ASB15, ATXN7L3B, OR4C45, GNL3, CEP128, BMX, CARD8,
KCTD4, B3GNT5, GLRA2, CTNNB1, CSTL1, FPR1, B3GLCT, OPRPN, CPHXL, TRIM51, DPH2, NACA, GAR1, TRIM24, SULT1C4, CSTF3, NLRP11, PRAMEF6, SPINK13, OR1L8, GPR52, SACK1B, SERTAD4, UTP20, LRIT3,
ARHGEF33, VN1R5, PCNX4, ZNF595, TEKT3, PCDHGA5, OR5D14, KRTAP19-8, ACBD7, ELMOD2, TSHR, CASP8, CARD18, AGTR2, LIX1, AP1AR, EIF2S3B, ARL14EP, CLVS2, PCDHA9, AASDHPPT, OR4F15, COL5A2, TOX4, STX19,
DLGAP5, EHHADH, AGXT, ZNF596, OR10Z1, CEP290, PTPRC, SOCS4, SPRR2E, YAP1, RTL8C, SLCO1B3-SLCO1B7, SCPPPQ1, SBDS, MANEA, DIRAS3, OR6C65, NXPE1, ANXA10, ZNF728, DEFB126, SLC16A7, OR2A14, IQCF1, CPA4,
CCR8, CPAMD8, SAMSN1, OTP, PLCL1, PROSER2, OR56B4, ABCA6, TCEAL4, NUDT15, SPINK6, FFAR2, ZNF280A, VN1R1, ZPBP, GPC6, EFCAB5, SPIRE2, MORC1, FAM47B, PAFAH1B1, MSANTD3-TMEFF1, SPNS1, PNKD, OR5K4,
BBS12, AMY2B, GLIPR1L1, VDAC3, YJU2B, EPB41L1, OR6C74, OR6C76, ZNG1B, BRIP1, DNAJC12, OR5J2, MARS2, ANTXR2, PSKH1, CLDN34, OR4C16, NTMT2, PNLIP, TTC12, SNX31, TARS2, NSUN7, ZNF486, SENP8,
SCG2, ZNF90, RNF212B, SPTAN1, IGIP, CDRT4, MROH9, RASGRP3, SLC22A9, SLC23A1, OAS1, COG3, COPS5, MSANTD3, CACNG8, OR4F17, RIPOR1, C6orf89, OR6Y1, ZMAT4, FAM47E-STBD1, TMEM225B, ITGAV, STARD3NL, OR14J1,
NDNF, MPV17L, TRIM22, FRMPD4, VANGL2, GOLGA1, PEX7, CLEC17A, TRPA1, GOLGA8T, GOLGA8H, GOLGA8J, MS4A1, OR5L1, NDUFA8, NBPF19, CDKL4, HLA-DQB2, ZNF519, SALL4, RASSF6, OR8S1, TBL1X, MTR, NKAPD1,
FKBP14, ACSS3, HLA-DMB, TRIM6-TRIM34, DEFB107B, CERKL, HDAC1, OR1B1, BPIFC, MACC1, CDC73, ERMP1, HMSD, DMAP1, SNRPN, OR5H6, IDO2, GZMH, OPN5, AP5M1, TMEM126A, MYH1, MYH4, EIF4H, BRD3OS,
SUGCT, FAM204A, DCD, NFATC4, PCDHGA3, ERMN, DEFB110, AGBL5, GRWD1, HTN3, STRADB, RNASEL, NUDCD1, ZNF664, TMEM176B, COL4A6, COL4A5, TAS2R9, FCER1A, MGA, RRM2, SMR3A, KRT222, SPATA31E1, THADA,
PALMD, MPZL3, ACSM4, FLG2, BCAS2, IL34, EI24, CD101, SMTN, OTOL1, SGCG, FAM216A, MRO, MAGED2, SERF1A, SERF1B, GIMAP2, HECTD2, ADAD1, ASPN, FOLR2, OR4K1, BLK, GLYAT, TPBG,
CD163L1, FGL1, TRIM13, TRPS1, KLRC1, CCDC116, FIGN, ATP12A, SIN3A, CXCL11, DMXL1, CASP10, NPIPB11, PBRM1, OR2D3, POU2F1, TOR1AIP1, VSIG2, MRNIP, ASDURF, DEFB130B, SPATA13, ILDR2, TDRD15, ATP6V0A1,
ZNF677, MAEL, SLITRK1, THEM4, IFNG, CTIF, FBN2, GTPBP1, ARHGAP11B, PDE7B, SLC35G1, FAM24A, CFHR4, CLEC3B, BEST3, MS4A3, PAPOLG, HRNR, H4C7, GSTA1, GSTA2, PAMR1, MC2R, LDHD, GRAMD2B,
INVS, MAGOHB, KRTAP2-2, PSMB1, HFE, DCN, PAGE5, EED, PFKM, RBMXL2, OR9Q2, ZNF670, ZFP69, ZNF292, SAYSD1, THEMIS, RNF133, CMTR1, TM4SF4, UGT1A5, FCGR1A, BCAP29, OR2J1, BAZ1A, MRPL58,
TRIM51G, SRD5A3, LGALS9C, INSL5, PAG1, ANKRD44, SLC16A9, CD1E, DYRK1A, LRRTM3, RB1CC1, IL38, SLC2A2, SORBS3, SLC25A38, ZIM3, PDHX, PRKDC, OXSM, ZNF789, CCDC54, TYRO3, SEC11C, UFM1, ZNF212,
FUT9, ZNF737, SLC38A11, PCDHGA12, CNDP2, TDO2, OR2B11, THSD1, SGK3, PBOV1, HNRNPA1L2, FETUB, OR6M1, OSBPL9, OR5K2, PDCD2L, ENAM, RBBP6, COL4A2, IL12RB2, CCDC81, OR6C2, SLAMF7, SLC11A2, CTNNBL1,
TNPO1, CFC1, GCG, PROC, VDAC2, ANO3, PKD2L2, TMLHE, MYH8, A4GNT, YPEL2, C3AR1, HAO1, PHF24, FLACC1, WASH8P, SIDT1, DMRTB1, CTSS, RPTN, SMIM19, RIPPLY2, DCTN6, VWA8, MAT2B,
TCEANC, ALAS2, APPL1, PUS3, AGPAT4, CEP41, RNASE3, RNASE2, SNTG1, TMC1, CRY2, ARSF, DRAM2, PCDHB3, TIPARP, MEP1A, SLC22A10, OR4N4, PRRG4, OR4F6, PRKCH, ZCCHC13, UTS2, OR52E1, SLC48A1,
USP43, TMPRSS3, OR2T8, GORAB, SLF1, OR4N4C, STS, SEC23B, IL31RA, MRPL9, DEPTOR, KIFAP3, TVP23C-CDRT4, CFH, FBXO16, CDADC1, HLA-A, HMBS, FANCG, PLEKHF2, TRAPPC8, EPGN, IL13, ATAD1, RNASE12,
SLC7A9, PRAMEF11, CTAGE15, ZNF546, ZBTB35, KCNK2, PCED1B, MRPL47, SLC40A1, CLK4, MGST1, DEFB113, TSACC, PIN4, LIMK1, SCAP, CHD7, MPZ, OR51L1, CA13, HAUS6, FANCD2, XKR9, LMO7, PPP1R10,
NCF1, PCDHB4, OR4K15, ADAM32, OR52H1, UPK3B, LDHA, GJA9, FAR1, OR11A1, TEK, ZNF687, ARL14EPL, HTR3A, IMPG2, ZNF608, GPR32, DPY19L4, HAO2, NBDY, MRE11, GARS1, PHOX2B, ZNF112, PDK2,
GOLGA8B, OR2T33, WIF1, KDM2B, PCDHGA1, IL20RB, CMC4, FAM174B, TAF2, KMO, GEMIN2, KCTD3, TNMD, ZNF93, EYA4, PCDHGA11, SDC2, JCHAIN, CCDC38, TNIP3, GABRA2, MEF2B, DET1, IL17RD, CRISP3,
TNFSF15, YOD1, PPARD, RFK, BTN3A2, OR6C70, LDHB, MICAL1, ACOT1, PCDHA4, CCR6, OR51B2, SP140, UBLCP1, SLC9A9, SEMA3A, OR2L8, RFXANK, CCDC66, TRIM39, GBP2, CEP162, CD2AP, SLC7A13, MTRES1,
PLAAT2, BORCS8-MEF2B, VPS13A, IQCJ-SCHIP1, INPP4A, SERPINI2, OR4K13, UGT2B10, NOX1, TRDMT1, SMC4, MYL1, GLIS3, VPS26A, OR13C5, NME4, ANKEF1, LRRD1, MYH10, BICRAL, SLC25A31, OR4D1, POC5, KCTD6, NUDT19,
CYTIP, ZCCHC8, OR6N1, TDRKH, CHURC1-FNTB, RTTN, IGBP1, KRTAP19-4, ATP6V0A4, BPIFA1, KCNJ13, RERGL, MAVS, SETD1B, KRTAP4-4, SLC22A7, ITIH2, TAS2R13, TRPC6, OR10C1, DDIAS, OR5M1, TCP11X2, OR8B12, NBPF4,
CHRFAM7A, SZT2, PPIP5K2, MED8, HIGD1B, ZNF518A, OR2B2, GIN1, TLR8, PCBP2, MAGEB17, PPP1R36, CXCL13, AGAP4, RNF128, DDHD2, ANKFN1, NXNL2, LMNB1, CLPSL2, APOL3, LRRC31, ZFP30, KRTAP4-2, HFM1,
FAM110B, CRIPT, RGPD1, OR2J3, TMEM191B, TGIF2LX, PTX3, MAGEB16, PPP3R1, SUCLA2, GRXCR1, SPDYE18, CLDN10, IARS1, PYDC5, VEGFD, GPR149, PLA1A, CUZD1, PCDHGA6, HSD17B3, TFAM, BNIP3L, WFDC13, ZNF766,
NMS, RASSF8, ZNF43, NPM1, USP20, CUL4B, MIER3, GTF2IRD2B, PLAUR, MECP2, CCDC18, TRIM60, RSPH14, GDF5, OTOR, KDM1A, SPATA18, EPHA3, FGB, ABHD5, LPL, ZNF614, BAAT, PIBF1, ZNF14,
FAM153A, RUNX2, ST3GAL6, DNAL1, EDARADD, TIA1, FDXACB1, NTS, GASK1B, TEX46, F13B, TUBAL3, CFAP91, OR2K2, MKRN2OS, EXOSC10, CDPF1, NUP155, FUZ, GLT6D1, RPP14, ZNF66, KCNH7, LYZL1, PIAS2,
LPA, TPH2, PBDC1, PPP1R7, TSFM, MOGAT1, PPP2R3B, TMEM71, RPUSD3, SPRR1A, MITD1, OR2W3, VAMP7, FABP4, HADHB, RUNDC3B, SERPINE3, SLC35G6, RPL11, MYH14, MRPL30, RDH8, COL3A1, RBL2, PRRC2A,
ST6GALNAC5, FZR1, HTD2, PALS2, GALNTL5, NEIL1, LRRC17, SLCO1A2, PKIG, ARG2, RAD51B, AS3MT, OR51F2, HLA-E, PLA2G1B, PRDX1, MMRN1, ZC2HC1B, SCIN, BFSP1, CRYGA, PLK4, MYCT1, OR5K1, CTHRC1,
SPINK5, OR5B12, NELL2, KLRC3, SWT1, SACS, AKR1E2, CFTR, DSTN, ZMYM4, ZNF221, DNAAF4, CCDC200, OOSP4B, LRTM3, TPD52L3, C8A, TRMU, SMR3B, S100Z, RNF220, RFC3, OR51Q1, ATP6V0D2, ZNF821,
SLCO1C1, AP3S2, NPL, CPSF4, RPL14, BRSK1, SELENOP, RTL9, PLPPR2, FERRY3, FGG, NXF3, ANK2, OR2B3, OR6N2, CDH19, CT83, ZFHX4, FANCC, CHCHD2, SCO1, TAAR9, UNCX, OR9I1, LPAR4,
OR2AP1, CLPSL1, MFN1, GNG11, PCGF6, METTL2B, IFNAR1, MAPRE2, NKAPL, APOOL, ZNF124, SAMD9L, FOXC2, GRID2, CDC42EP3, SMU1, GLRB, ERCC1, POLR3F, RPL4, LYG2, ACAD10, WFDC10A, IQCB1, LUZP2,
REPIN1, SPINK14, GUCY2D, DUSP12, CASP1, KRT23, UGT1A3, LYRM7, GPR87, NEBL, MTFP1, TUT7, ETFBKMT, CMKLR2, TMEM165, SMPD2, OR4A47, ASXL3, HLA-B, SLC38A9, CHIC1, FANCL, PPIG, BROX, C8B,
BMPER, RMDN2, DENND1C, ALMS1, MUC15, CDKN3, XRRA1, GABRR2, PCMT1, FATE1, EHF, ZNF2, GLYATL3, NANS, GULP1, CLEC7A, PRKG1, PMEPA1, PLGLB2, PPFIBP1, FSTL5, NFAT5, MED23, UQCRH, GABRG2,
TTC36, OR10G7, PPP1R12B, IL33, SERPINC1, POLM, POLR1B, DHRS9, NMUR2, CLCN5, MPG, FAM216B, DDX27, GNAS, GIMD1, TPX2, ICOS, SEC24C, ELK4, COX15, FGFR4, BRINP2, OR13D1, TMEM63B, CYLD,
CCZ1B, TBR1, CACNA1D, AMTN, SCARB1, PCDHGB3, TTC39C, DHDH, OR51A7, IL22RA2, CUTC, ATP11C, LCE1F, ENPP3, TMPRSS11D, MBNL1, MS4A6E, NEO1, TAS2R39, CLTC, LIPK, PCDHA5, PTP4A1, S100G, KRTAP6-2,
TMEM178A, HIVEP2, NPIPB6, ZNF705A, OR51M1, MCM3AP, ABCC10, RBL1, SPCS2, CLDN14, AK5, GPX8, SULT1B1, MIX23, PRXL2A, SGF29, MINDY2, GALNT17, CFAP73, SSU72L5, OR5D3, GOLGA8Q, CASQ1, NAT9, CHMP6,
FUT2, GFRAL, GFM2, CDCA7, NSA2, APBB1IP, ITM2B, ZBTB8A, SAP30BP, TSPAN33, CELA2B, IPO5, SLITRK5, SULT1C3, AGPAT5, OR2AE1, NEUROD6, DHRS2, TCEAL2, ZNF879, CPLX4, ADH6, ERC2, OR5V1, RFTN2,
ZNF235, OR5F1, UQCRHL, KCNJ2, CRISP2, MS4A4E, PDE6H, EDA, RALGPS2, ARID2, ING4, FBXW10, RECQL5, PCDHGC4, PYROXD1, TRIM49C, ZSCAN30, RPS8, SELENOK, H3-3A, GARIN4, SPATA31F1, DORIP1, FTCDNL1, FOXN3,
LSM6, DBR1, POLN, APBB2, JAK2, GLRX5, PIH1D2, EFCAB3, ZNF708, FBXO38, PRSS56, SLC24A4, GEMIN8, OR10G3, ZFP37, RAVER2, PLXNA4, OVCH2, CHD1L, HAUS3, CA1, HSD3B2, PCDHB6, CD40LG, HINT3,
RBBP5, MTMR9, SYK, SEMA4B, SEPTIN14, RARS1, WDCP, ITPRID1, KRTAP2-3, PTPMT1, MACROD2, SYT1, SKA3, IL26, SERPINB8, ERVV-1, KLHL10, ALDH1B1, COX7A2L, ROCK2, SMIM18, HSD17B2, SSR3, PAGE2, ARL2BP,
HOOK3, PRAMEF12, ZMIZ2, OR10R2, CXCR2, OR9A2, RPGRIP1L, PREX2, SUPT20H, NPAT, PCDHGB5, PCDHGB4, NEK4, KRTAP21-3, HTR2A, TM9SF4, KPNA2, ZKSCAN1, NOP56, USP30, KIAA0825, ARGFX, PSMA4, TMPRSS15, CHP2,
XPR1, MEST, SS18L2, ZNF396, JAM3, GALNT3, NEUROD1, MRGPRX3, ACADM, KRTAP13-4, G6PC2, KRTAP4-9, BSPRY, MPP2, LPGAT1, BMP4, TAS2R16, TRIM42, TRDN, AOX1, DIMT1, PRODH, ZNF554, NDUFA9, SDCBP,
OR2W1, MYOM2, FCRL5, SNX1, SNX7, DLAT, TUBB6, GJA10, NME5, ATG10, FDX1, TMEM244, PRODH2, UGT1A4, ZEB2, AIG1, SEZ6, OR8A1, SLC26A2, ST13, LY86, IPO11, LRGUK, AKAP3, TAS2R7,
ANGPT2, GDA, NT5C3A, DNASE2B, STXBP3, KRTAP23-1, RABEPK, ZNF770, OR6K3, OR6K6, RARS2, TMEM41A, ORC3, POP5, CNGA3, MRPS35, MFSD1, SERPINA7, SHROOM3, OR2T6, BMP10, UFL1, TRPC7, STATH, BORCS7,
CIAO2A, PPP4R3C, CCDC196, TMEM272, CENPVL1, H3C13, ZNF892, LRIF1, MGP, PI3, LRRK2, CAPZA2, P2RY12, HMHB1, OAZ3, SCFD1, BTNL2, CTNNA3, MANSC1, TFAP2D, SCGB2A2, FER, OR10G9, WNT5B, ABRACL,
DNAH11, CLCN3, HYDIN, DPPA4, TRIM43, B3GALT5, FMN2, NNT, ATG12, EPC2, WDTC1, CASP4, KITLG, IMMT, DEFB103B, PIGB, CPED1, RTCA, PCDHB13, PRRG2, ENY2, MYOT, KRTAP15-1, OR10X1, SF3B5,
OR9G9, HOXC12, ARID1B, MACROH2A1, GET1, NUDT4B, ALKAL2, GUCA1ANB-GUCA1A, CHMP7, CCDC175, SERPINB3, SPATA19, NYX, CFAP126, RAB27B, LRAT, AEN, CSDC2, HOXA6, GPR65, PLAC1, INPP1, GLB1L3, ARL9, TAAR6,
CHRNA9, CRISPLD1, SSB, DNPEP, CCDC179, LMOD3, PCDHGA4, KCTD20, AAR2, ZNF621, POU1F1, PRAMEF10, NOX4, STAMBPL1, DYNC2LI1, ABT1, KLRB1, TNXB, CORO7-PAM16, MGME1, SMAD1, PNN, CNPY4, DNAJB13, KRTAP5-10,
SEMG1, HVCN1, RPA4, PCDHGB2, DTWD2, PLA2G4A, TMEM150B, ZKSCAN3, TAF6, OR4D10, OR4D11, ECM2, ANKRD36, ALOX15B, EXOSC3, GLTPD2, CHRM5, AKR1A1, DAZAP2, RCC1, C4BPB, GSTO1, LARP1B, OR5AC2, DNAJB1,
ANXA1, LANCL1, OR4M1, HOXD11, AMPD2, CD37, ZNF483, ZNF484, IDNK, OSBPL10, KRTAP4-8, ZNF160, HACD3, NDUFB5, ANKRD49, SLC10A7, CYP4A22, SPAG1, P4HTM, ADCYAP1, ZC4H2, RAD52, STK31, IFT80, MYO16,
RASSF3, SLC43A3, OR51T1, MUC20, NPIPA5, SPDYE11, OR52B4, MROH2B, KNSTRN, LY6G6F, KRTAP4-11, SLC26A11, FAM221A, ARHGEF10, SEPSECS, UFC1, MRPL54, KRT28, NCF2, OR2B6, SCOC, DIS3L, TSG101, THAP5, PPP1R9A,
DEFB103A, TMEM144, PIGL, GMEB2, IFT22, SNX21, PYDC2, LCA5, VIM, ESM1, PIK3CG, KRTAP22-1, DTX4, DTX2, NUP205, ZFP2, RGS21, PNPLA8, NPIPB7, SLC22A8, HADH, MRPS33, F8, VSIG1, MYL10,
COMMD4, SPRR2A, DPP6, TNNC2, CXCL10, PLEKHA2, RIPK4, CRYBG1, SNU13, CYRIA, REXO5, TCIM, PLAAT1, GARIN1A, IHO1, H2AC7, OR52P1, SPDYE12, NPIPB12, NICOL1, TMT1A, MBD3L2B, SSU72L2, SPMAP1, CT47C1,
KRABD5, SRBD1, GSDMC, GCNT3, RAB33B, ZNF304, OR2T35, ZNF410, TMEM252, KRTAP3-1, IFT43, ANKDD1B, PDHA2, RFPL4B, LSM8, CKMT1A, CKMT1B, RPAIN, GNE, AGAP3, ARL13A, MAPKAPK2, FBXO40, KIAA1210, MRPL19,
DDX25, CCL15, OR52K1, TRIM58, SNURF, CPA2, SPO11, KLF5, NOX5, KIF7, CLRN1, VNN1, KLHL5, GPR15, PLXNC1, SLC14A2, RBMXL3, KRTAP19-5, OLR1, PHC1, IL13RA2, DYTN, GBA3, BOLL, ACLY,
TRIM23, DNAJC24, DNAJC21, ARHGEF9, PARL, ADGRF4, GLRX, CYP4Z1, NCAPG, ANKRD1, ST18, SMG8, SH3YL1, OR14A2, LOXL1, OR10T2, MYRIP, KAT2B, OR4E1, TMEM222, SNAI2, KCNU1, GORASP2, LGALS3, MID1IP1,
TTC8, MMP26, LBX1, SEC24A, STX7, PFDN2, OR4C15, INIP, OR1L1, ATF6, ALDH16A1, OR12D2, GIMAP4, UCN3, CACNA1C, DCDC1, DUSP11, IL5RA, IPCEF1, PCDHB8, NDST4, SLMAP, MAGEA8, ACTG2, MAGEB10,
LCE1C, NOTO, MBNL2, FSIP2, P2RY1, NSMCE1, MALSU1, MOSPD3, OR5H1, RAB43, POMC, PTPRU, IFIT5, ACMSD, DSG1, LRP12, TIPE3, CNOT2, CCDC126, PPM1E, GTF2E1, COX8C, GPSM2, MYC, FRMD4A,
TMPRSS2, RGMB, JADE3, OTUD3, TNNC1, YIPF4, RALGAPB, MEAK7, H2AC25, MINDY4B, SERTM2, NHERF4, ARHGAP11A-SCG5, OR52N5, WDR17, CLEC4A, CHCHD5, STIM1, AARD, WDR3, KRTAP19-3, SLC19A1, ADAMTS19, METTL21C, DCLRE1B,
TCAF1, CRLS1, BTK, ENPEP, SEMA6D, PDE6C, BCL2L2-PABPN1, CD2, PLEKHG7, RPL36A, TMEM179, ZNF445, RANGRF, ACYP1, COMMD5, GCNA, LOC101928965, SLC60A2, CADPS2, TSPAN13, IFI35, ZNF674, BDNF, WASF2, PRPS1L1,
GLIPR1L2, GSDMB, INSL4, AZIN1, RMND1, PHF3, ZC3HC1, CDY1, SMAD5, CAV1, UGT3A2, SMNDC1, EXOSC2, CCDC28A, DNAJB6, PRCP, TMEM52B, SRPRB, FGF7, RPL38, ZNF718, TCHHL1, OR2J2, CCDC141, MRPL50,
DDX42, ADO, RHOF, CDY2A, ACR, PTPRM, APOBEC1, PLCB1, BPHL, SLC35A3, PELI2, TMPRSS4, FLAD1, COQ8B, OOSP4A, OR9H1, DCPH1, ITGA1, TRIML2, LEUTX, SFRP4, PELO, MARVELD2, RPL37, DGKH,
GRPR, PGBD2, PRL, GPR137B, OR2A42, COQ10B, GZMK, CEP164, LDB2, PHB1, UPK1B, OR1S1, TRIML1, IL18RAP, PLAC8L1, GRID2IP, MMAB, SLC38A3, SREK1, OR4D6, HNRNPA3, CHST12, RRM1, ZC3H12D, ITGB5,
SAMD9, PCDHA13, RMDN1, CNGB3, CAPZA1, OR2F1, RPS23, TRIM50, CLEC4G, MTIF2, ADAMDEC1, CNKSR2, RB1, KLHL7, SERPINB11, EFCAB9, SYNM, ZNF3, ALPK3, TFAP2B, FEZF1, MIA3, SPATS2L, ZNF676, ACSM5,
FAM47C, FZD9, LPAR6, PLOD1, ARMCX5, UBB, VCAM1, OR5AK2, APOL6, EIF3CL, GPRC5C, GNB2, KRTAP9-3, GPR171, DCAF15, NLRP5, MAP4K4, EFR3A, CYP4B1, DZIP3, ST8SIA5, NCK2, BRPF3, UGCG, GAP43,
PTCHD4, NRXN1, PLEKHM2, RNF6, MLNR, PKN1, TDRD3, PLSCR4, HAS2, ROBO2, UNC45A, TRIM74, GPR22, MFAP5, C1GALT1C1, ASB12, XCL2, NOL6, DDR1, LARS2, SPICE1, THRAP3, MCM4, SGPP2, LIX1L,
TGIF2LY, PCDHB7, TMTC3, CPNE3, PRMT1, MTDH, RAB9B, RBM11, ZNF18, ZACN, PSMA6, SRR, ZNF99, COL10A1, LRFN3, GAPVD1, TNFSF13B, AXDND1, UGT2A3, UGT2A2, OR51B6, ARHGAP5, PRKCI, SETDB2, CABYR,
SAA4, GPR82, SLC35A1, CLVS1, ATP6V1G2, SPATA21, LYPLAL1, SLC25A4, USP40, LMNTD1, OR9G4, OR2T5, FKBP6, NFIA, MACROH2A2, SMIM40, H2BC5, PLAAT4, TLCD3B, NOPCHAP1, TRMT9B, TAFA4, POU2AF2, PRRT1B, CIMIP4,
PGCKA1, NSRP1, PRKAR2A, PHACTR1, ERGIC2, PDE11A, ABI2, PPFIA4, MOB4, PGR, OSGEPL1, ZYG11B, FSHB, TTC14, SERPINA9, HTN1, KDM4D, ADNP2, PRAMEF14, ARL4A, MT2A, COPS7A, ATP2C1, PLSCR2, LRRC41,
POLDIP3, DUSP21, TIGIT, MRPL44, KPNA7, DEFB116, GPAM, BAG2, FZD6, FGF13, OR56B1, RHAG, PTBP2, PARP15, NOL11, KRTAP9-8, KRTAP9-4, GALNT6, SLC25A27, CCDC82, OR56A5, STK35, UTP6, TSHZ1, QRSL1,
ATOH1, C1D, STX8, CWC15, RTN4IP1, TRAF3IP2, TGFBR2, OR1L6, DTX3L, MATR3, MED7, OR10A6, IQCC, CRISP1, PKD1L3, SLC46A1, USP25, ARHGEF7, GRHL2, GUK1, VPS45, IFIT2, FAM43B, ZIC1, CDK7,
LECT2, GTF2E2, UBTFL1, CFAP52, DYNAP, RNF185, TAF15, CYP39A1, TSPAN1, RAB36, SRPK2, SLC2A5, AKNA, STX11, CNNM1, FKBP7, FAM13B, SELE, SQOR, RFLNB, FYB1, TLCD4, ATP23, PRAMEF13, CFAP299,
IFNAR2-IL10RB, SPICP3, NGLY1, ENOX2, PKHD1L1, IFI44, LHFPL3, SERPINB13, RGSL1, PLRG1, HBE1, TBK1, ANXA3, SLC10A5, HEXIM2, KCNJ5, CPNE6, LTBP4, TNFRSF19, OR51B5, WBP11, ZMYM6, HBG2, H1-7, OR14L1,
CT45A8, FCER1G, ITCH, FAM151A, MCCC1, OR8J2, COX5A, TRMT112, CRCP, TP63, RHBDD2, HLA-DQA2, SIRPD, TAS2R20, OR5W2, RPS21, TRIM59, NREP, CLASRP, CDH15, AKNAD1, TPSB2, OTUB1, POLR3G, HOXD4,
RBCK1, TMEM207, TBC1D19, NAALADL2, LYG1, DDB2, CT55, ERICH5, CNTF, PCTP, ALDH1L1, WDR70, AGO3, PHYHD1, LDLRAD4, KCNJ15, LACTB, OR2H1, GRIK5, ATP6V1C1, TAS2R40, NMRK2, DNAH9, MEIOB, PPP6R3,
TRIM64C, SPINT2, AMPD1, AREG, PRDX5, GRM3, SNRNP70, ALDH8A1, FAM9B, RAD50, MPP7, SUMF2, ASS1, CYP27B1, ATG4D, CFLAR, NT5E, TIMMDC1, KIF24, COPG1, CBY1, PPT2, NAA15, CLCC1, PRKAB2,
FAM3C, NME2, KRCC1, UNC13B, CAPNS1, TMEM248, PCDHB9, LIPH, NIPSNAP3B, ZBTB5, ARID3B, IFNA8, IFT140, HABP2, EIF2AK1, PPP1R15A, ATP13A3, PEX5, PTPRA, PPP1R42, RERG, PPIL2, ZNF575, ZNF578, CENPC,
PPP2R1A, WDPCP, OSCP1, CCDC125, SPDYE17, GKN2, ADPRH, ZNF460, ZNF680, SOAT2, UGT2A1, KGD4, PDCD6IP, OR4A5, SPATA31C1, TUBGCP5, SUDS3, HEXD, CRAMP1, H2AL3, CAVIN4, ZNF723, MEIOC, OTULIN-DT, OR5BS1

Link: https://ncbi.nlm.nih.gov/gene/2016
